AMP binding
Caenorhabditis elegans, Gene Ontology annotations

Binding to AMP, adenosine monophosphate.

Identifier: GO:0016208
Parent terms: is a adenyl ribonucleotide binding; is a anion binding; is a cation binding
Aspect: molecular function
Evidence codes: IBA biological aspect of ancestor; IEA electronic annotation

Genes annotated directly (1):
- acs-19 (Acetyl-coenzyme A synthetase): enables, IEA

Genes annotated directly: enables, IBA (5):
aprt-1 aakg-1 aakg-2 aakg-4 aakg-3
